positive regulation of nuclear mRNA surveillance of meiosis-specific transcripts
Candida parapsilosis CDC317, Gene Ontology annotations

Any process that activates or increases the frequency, rate or extent of degradation of meiosis-specific nuclear transcribed transcripts during vegetative growth, by a mechanism that requires determinant of selective removal (DSR) sequences in the targeted mRNAs and involves a YTH family protein.

Identifier: GO:0120272
Synonyms: positive regulation of nuclear-transcribed mRNA catabolic process, meiosis-specific transcripts
Parent terms: is a positive regulation of mRNA catabolic process; is a regulation of nuclear mRNA surveillance of meiosis-specific transcripts
Regulates: positively regulates nuclear mRNA surveillance of meiosis-specific transcripts
Aspect: biological process
Evidence codes: IEA electronic annotation

Genes annotated directly (1):
- TOR1 (phosphatidylinositol kinase-related protein kinase): acts upstream of or within, IEA
